Organism: Homo sapiens
Source: Enrichr library DepMap WG CRISPR Screens Sanger CellLines 2019
Set type: genes whose CRISPR knockout reduces the fitness of a cancer cell line
Resource: https://depmap.org/

Genes (153):
ACLY, ACO2, ADAM32, ADAR, AGR3, ARHGAP11B, ATAD1, ATP5MJ, AZGP1, BARD1, BOLA3, BORA, C12orf75, CARM1, CCNE1, CD9, CDK2, CENATAC, CFAP20, CFAP47, CFLAR, CHKA, CNGA1, CNOT9, COMMD8,
COX19, CPSF4, CRIPT, CSNK2A3, CT83, CYCS, DEFB103A, DEFB129, DHX35, DLD, DNAJB6, EAPP, EFNB2, EIF2B1, EMC7, ERBB2, ERLN, FAM133A, FAM133B, FAR2, GFPT1, GLRA2, GMNN, GSK3B, GSTT2B,
GTF2H2, H2AC20, HAP1, HNRNPM, IFNA4, IFNA5, ING3, IPO7, IQCB1, ISCA1, IST1, ISY1-RAB43, ITM2B, JUP, KIF14, KRTAP1-3, KRTAP4-12, KRTAP5-7, LIAS, MAJIN, MAP2K4, MAP3K7, MAPKAP1, MED12, MLST8,
MRPL30, MRPS5, NACA, NAMPT, NASP, NDE1, NDOR1, NRBF2, NRDC, NSMCE2, NUCB2, NUCKS1, OGDH, ORMDL3, PCMTD2, PDAP1, PHGR1, PIK3CA, PLA2G10, PNISR, PPIE, PPP3CB, PRKRA, PTMA, PTMS,
RAB10, RAB18, RAB28, RAB7A, RANBP2, RBM7, RCOR1, RDM1, RFC1, RGS13, RICTOR, RNF103-CHMP3, RWDD4, SART1, SELENOK, SKAP2, SLC4A7, SNAP23, SNIP1, SNX6, STAMBP, STXBP3, SUCLA2, SUGT1, TCEAL9,
TCF7L2, TMEM41B, TRA2B, TRMT11, TRPM7, TUBG2, UBE2G2, UBE2H, UBE2J1, UGT1A5, USP7, UVRAG, VHL, VPS16, VPS35, VPS4B, VPS50, VRK1, WDR46, YEATS4, YWHAE, ZBTB41, ZMAT2, ZMYM1, ZMYND8,
ZNF431, ZNF484, ZNF98

Gene list: KYAE-1
